Organism: Danio rerio
Source: ZFIN single-gene phenotypes, by affected structure or process
Aspect: zebrafish anatomy

Genes whose perturbation gives this phenotype (2):
- pitx2 (paired-like homeodomain 2): (decreased volume) pitx2<sny6/sny6> (AB/TU) ZDB-PUB-160615-2; (decreased volume) pitx2<sny7/sny7> (AB/TU) ZDB-PUB-160615-2
- surf1 (SURF1 cytochrome c oxidase assembly factor): (decreased size) surf1<cri1/cri1> ZDB-PUB-230217-33

Phenotype: aqueous humor
Clear ocular fluid in the anterior segment of the eye.  It is produced primarily by dorsal ciliary epithelial cells.
Identifier: ZFA:0005564
Parent terms: is a anatomical entity; is a portion of organism substance; part of anterior chamber eye
